# RORA (RAR related orphan receptor A)

Organism: Homo sapiens
Source: ChEA3 tissue library, hematopoietic
Content: genes co-expressed with the factor in samples of this tissue

Co-expressed genes (300):
CD8A, TRAJ16, ASTN2, TRAJ30, MUC6, TBC1D8B, MAB21L3, KPNA5, MTCO2P1, AC009948.7, TRAJ22, SYNE2, ATXN3, FAM241A, SFXN5, ETS1, APBA2, SLC2A11, TMEM45A, POU5F1P5, BLOC1S6, NOTCH2NLA, GABRB2, FSIP2, BP-21201H5.1,
IRAG1, FLT3LG, RP13-685P2.8, CD8B, NMNAT1P1, RP11-311B14.1, CHRNA7, RP11-382A20.3, EPB41L4A, RP13-93L13.1, YJEFN3, E2F3P1, MTND4LP18, TMEM9B, LRRC37B, AC026150.6, DTHD1, MTND4P23, CCDC180, MORC4, THEMIS, RP11-392O18.2, PRPF38B, C19orf44, CABYRP1,
ITGA1, ZSCAN30, BCL11B, SOD2, REL, GFM2, NEDD4, GZMA, RPL23AP4, MTMR12, DOCK7, SFT2D2, TCF7, TRAJ20, TRAV4, MYBL1, ANKRD44, MCF2L2, TNFSF14, ATM, MTND2P28, SLFN5, CCR5, SULT1B1, ST13P15,
TRAV26-1, TRIM52, ZNF836, KIAA1328, SAMD3, RP11-25L5.2, TRAV13-2, LRRK1, SLC25A27, TRAC, ATP9B, KLRD1, ADHFE1, AC015849.14, RPL34P17, MTATP6P24, TM4SF1, RPL27AP8, ACADSB, AC090286.2, KLRK1, MTRNR2L1, ZNF843, CTD-2017C7.3, TRAJ50,
ADD3, SCIN, XRN1, ACVR2B, ADAM32, RP11-548K12.2, MTND2P33, CEP78, TCF23, MTRFR, MTND6P33, AP000769.1, MSS51, PLXDC1, RP11-362M19.1, ITSN1, FBXW12, MAPK13, TENM1, CCDC144BP, GCC2, OPTN, NFATC2, TRAJ19, TACC2,
ATG14, CD3D, TRAV13-1, ARHGDIG, NPFFR1, BIRC3, REXO1L1P, SLC28A2, RBM25, PLCE1P1, MTATP6P4, FAM169BP, DENND4A, P2RX5-TAX1BP3, JAKMIP1, UVSSA, BOLL, KLHL7, TRAJ36, CLCA1, CFAP69, SHISAL2A, WTIP, MTND6P10, MIPOL1,
ACOXL, NMTRQ-TTG12-1, OR52B3P, GSG1L, WWP1, PRDM6, AC009299.4, SST, RPL21P134, ORC4, DDHD1, MUC3A, OR1L3, CPT1C, MTND5P41, TRAV19, FAM204BP, ZYG11B, TRAJ17, ICOS, AGMAT, TRBV20-1, EFCAB5, TC2N, ACBD7,
ZNF969P, SPOCK2, TRAJ5, RGPD5, CCDC38, CA13, RP11-313P13.4, UTRN, ZNF793, LHFPL5, BNIP3P28, MTRNR2L12, IL21R, HERC2P8, TRAJ48, RP11-137D19.1, CA6, MTND6P19, SHISA9, UGT8, DOCK9, PLCL1, MPHOSPH8, TRAJ10, LNPEP,
NELL2, PCDHGB8P, CATSPERG, BMPR1A, ATP6V0D2, CTB-134H23.2, RND2, MTRNR2L11, AC007325.1, TRAJ25, RP11-12D5.3, RP11-138A23.1, ANKRD12, RP11-97I14.1, CH17-264B6.4, TNP2, PLA2R1, C20orf144, MTCO3P35, RP11-58E21.1, OR2AD1P, ADIPOQ, AP000866.1, KCNK3, CD3E,
CFLAR, ART4, ACSL6, YWHAQP5, PCMTD1, WHAMM, CTF1, NSUN3, KLRC3, CTRC, KSR2, PCDHB11, MOGAT3, SSTR2, C1orf21, HERC2P5, RP11-325M4.2, TMEM182, CREG2, ZNF681, Z97634.3, PTPN4, RP11-617J18.1, EXOSC7, CCDC144A,
OR2W6P, HCAR1, SLC6A17, ARHGEF12, PDCD4, RABL2B, CBLB, SLC12A8, MTND6P24, MAS1, TNNT2, LRP2BP, GGT6, FKBP4P8, PRRC2C, KLF3P2, ZC3H11D, MTCYBP11, MARK3, GPR101, ZNF610, TCEANC, AC073065.3, RP11-286N22.8, CTC-451P13.1,
CSAD, ABCC9, TSLIG3C, PZP2P, AGTPBP1, FOXO3, IKZF3, SAMD5, DSG3, ENPP6, RP11-505K1.1, PLCD4, SACK1F, GOLGA4, MC2R, AC079753.4, CTD-2117L12.3, TSPAN10, HAMP, PTK6, PCDHA4, SRD5A1, CCDC186, PLPP2, TTC16
